Breast cancer childhood
Homo sapiens, Enrichr library Rare Diseases AutoRIF Gene Lists

Set type: genes associated with a disease
Resource: https://amp.pharm.mssm.edu/geneshot/

Genes (267):
ABCA3 ABCB1 ABCC1 ABCC3 ABCG2 ABL1 ACE ACR ADIPOQ ADK ADO AFM AFP AGA AHR ALK AMH ANG APC ARC AREG ARHGAP24 ARHGEF1 ASL ATM
ATR AURKA AVEN AVP BACH1 BAD BAX BCR BIRC5 BLID BLM BRCA1 BRCA2 BRD4 BRIP1 BTG3 BTK CA2 CAD CASP3 CAVIN3 CBR1 CCL2 CCNB1 CCS
CD24 CD27 CD28 CD300A CD34 CD38 CD4 CD44 CD96 CDC42 CDH1 CDK1 CDK2 CDK9 CDKN1A CDKN2A CDT1 CEACAM5 CFHR1 CFHR3 CHEK2 CHIA CIC CNST CPEB4
CPO CRH CUL4A CXCR4 CYP19A1 CYP2E1 CYP2W1 CYP3A4 CYP3A5 DCT DDB2 DDT DHFR DICER1 DKK1 DLK1 DPT DROSHA EFS EGF EGFR EPCAM ERBB2 EREG ERLIN2
ESR1 ETV6 FANCA FANCD2 FANCL FAS FASLG FEN1 FH FICD FKBP5 FLI1 FOS FPGS FRY GAN GDF3 GEM GEN1 GHRH GLA GLI1 GSTM1 GSTP1 GSTT1
H2AC11 HMGA2 HMMR HP HPR HRAS HSPA2 IGF1 IGF2 IGFBP1 IGFBP3 ILK INA INPP5D JAK1 JAK2 JAK3 KCNIP4 KIT KPNA2 KY LAIR1 LIMK1 LIMK2 LSS
LYN MAG MAK MALL MARCO MDC1 MDM2 MDM4 MGMT MKI67 MKRN3 MLH1 MMUT MORF4L1 MPI MSC MSH2 MSH6 MTHFR MTOR MYC MYCN MYOD1 NANOG NAT2
NBN NES NF1 NF2 NGF NME1 NODAL NOTCH3 NR3C1 NTRK3 NUCLEOLIN OAT OSCAR PAK1 PALB2 PAPPA PARD3B PAX3 PBRM1 PBX1 PCNA PDF PECAM1 PGD PGF
PHF6 PIP POLE POLK POMC PPARG PRDM9 PRL PROX1 PTEN PTGS2 PTPN11 PTPN6 RAD51C RASGRP1 RASSF1 RB1 RCAN1 RFC1 RHO ROBO1 RPS6KC1 RUNX1 SARS1 SEC16B
SELL SHBG SHH SLC13A1 SLC19A1 SLX4 SMS SPN SRC SRL SSB STAR STAT3 STK11 STS SUGT1 SYK TAGLN TEC TFAP2B TG TGFB1 TJP1 TJP2 TNF
TNFRSF11A TNFRSF11B TNFSF11 TP53 TPX2 TTR TWIST1 UBE2Q2 UGT1A7 UGT2B17 VDR VIP WNT3A WT1 XPC XRCC1 XRCC6
